MPT_INCREASED_TRIGEMINAL_NEUROMA_INCIDENCE
Mus musculus, MSigDB 2026.2.Mm, tumour phenotype ontology

greater than the expected number of a tumor derived from cells of the trigeminal nerve occurring in a specific population in a given time period; trigeminal neuromas are rare tumors that may involve any part of the nerve complex, including peripheral divisions of the nerve

Exact source: MP:0013875

Members (15):
- Actn4 (actinin alpha 4)
- Adamts3 (ADAM metallopeptidase with thrombospondin type 1 motif 3)
- Atp11a (ATPase, class VI, type 11A)
- Capza2 (capping actin protein of muscle Z-line subunit alpha 2)
- Col4a2 (collagen, type IV, alpha 2)
- Ehbp1l1 (EH domain binding protein 1-like 1)
- Gas2l2 (growth arrest-specific 2 like 2)
- Kifbp (kinesin family binding protein)
- Morc2a (microrchidia 2A)
- Nsun2 (NOL1/NOP2/Sun domain family member 2)
- Polb (polymerase (DNA directed), beta)
- Prmt7 (protein arginine N-methyltransferase 7)
- Psph (phosphoserine phosphatase)
- Ssr2 (signal sequence receptor, beta)
- Xpnpep1 (X-prolyl aminopeptidase (aminopeptidase P) 1, soluble)
